Set: cortices
Species: Homo sapiens
Database: Harmonizome dataset GeneRIF Biological Term Annotations
Set type: biological term
Association: gene-biological term associations from literature-supported statements describing functions of genes
Measurement: association by literature curation

Genes (27):
APP BACE1 BAX BCL2 BDNF CEP41 CHRM2 CHRNA4 CHRNA5 CHRNA7 COPG2 CYP21A2 DRD2 FOXP2 HSD3B2 MC2R MEST MT-ND1 MT-ND3 NES NOS3 RELN RTN4 SSTR4 SULT2A1
TARDBP TP53
